Organism: Sus scrofa
Source: Gene Ontology annotations
Aspect: molecular function
Evidence codes: IBA biological aspect of ancestor; IEA electronic annotation; ISS sequence or structural similarity

Genes annotated directly (3):
- HYAL3 (hyaluronidase 3): enables, IEA; ISS
- HYAL1 (hyaluronidase 1): enables, IEA; ISS
- HYAL4 (hyaluronidase 4): enables, IEA; IBA

Genes annotated directly: enables, IEA (5):
- CEMIP (cell migration inducing hyaluronidase 1)
- CEMIP2 (cell migration inducing hyaluronidase 2)
- HPX (hemopexin)
- HYAL2 (hyaluronidase 2)
- SPAM1 (sperm adhesion molecule 1)

GO term: hyalurononglucosaminidase activity
Catalysis of the random hydrolysis of (1->4) linkages between N-acetyl-beta-D-glucosamine and D-glucuronate residues in hyaluronate.
Identifier: GO:0004415
Synonyms: hyaluronoglucosaminidase activity
Parent terms: is a hexosaminidase activity
